Organism: Drosophila melanogaster
Source: Alliance of Genome Resources curated wild-type expression

Genes expressed here (4):
- Abd-B (Abdominal B): (embryonic stage 14, in situ reporter) PMID:20045324; (embryonic stage 13, in situ reporter) PMID:20045324; 1 more
- Nach (nach): (second instar larval stage, in situ reporter) PMID:24408434
- Moe (Moesin): (second instar larval stage, in situ reporter) PMID:24408434
- btl (breathless): (second instar larval stage, in situ reporter) PMID:24408434

Further genes annotated to more specific terms (1):
- dpp (decapentaplegic)

Structure: tracheal metamere 10
Segmental unit of the tracheal system that is mainly found in abdominal segment 8.
Identifier: FBbt:00005035
Synonyms: Tr10
Parent terms: is a abdominal tracheal metamere
Child terms with annotated genes: larval tracheal branch of Tr10 (1)
